Organism: Homo sapiens
Source: Enrichr library Enrichr Users Contributed Lists 2020
Set type: gene lists contributed by users
Resource: https://maayanlab.cloud/Enrichr

Genes (155):
ACSS2 AGR2 AKR1C1 AKR1C2 AKR1C3 AKR1C4 ALDH2 AMN1 ARHGEF25 ASNS ATP13A5 AZGP1 BLNK BOC CA11 CA9 CAND2 CD14 CEACAM1 CEACAM5 CEACAM6 CEACAM7 CERS4 CHAC1 CHI3L1
CHST9 CKS2 CLDN3 CNFN CPVL CRABP2 CRYAB CSTA CXCL17 CYP27A1 CYSLTR1 DBP DDC DDIT4 DEFB1 DEPTOR DHDH DPM3 EPHX2 ESAM ETV4 ETV5 FABP5 FABP5P3 FDPS
FGFBP1 FIBIN FUT1 FXYD3 GADD45B GAS5 GATM GCHFR GDF15 GGT5 GGT6 GJC3 GSTM3 GSTM4 GSTO2 HMGCL HNMT HOTAIRM1 HPN ITGB3BP JAK3 KLHDC7A KRTCAP3 LAMTOR4 LDHD
LEMD1 LIN7B LRG1 MAST1 MESP2 MSMO1 MUC15 NCALD NUPR1 PCK2 PDE9A PDZK1IP1 PECR PLA2G3 PLLP PPP1R36 PRADC1 PRR15L PSAT1 PSG1 PSG3 PSG4 PSG6 PSG7 PSG8
PSG9 PSPH PTPRZ1 QPCTL QPRT RDM1 RHBDL1 RHEBL1 RINL RMRP RNASE4 RPL18A RPL39 RPL9 RPPH1 RPS14 RPS21 RPS29 RPS3A S100A4 SCIN SCN4B SDHAF4 SGSM1 SLC27A5
SLC39A2 SLC50A1 SLC5A1 SLC9A9 SMARCD3 SNHG9 SPAG4 SPATA6 STC2 STX8 SULT1A1 SULT1A2 SULT1A3 SULT1A4 SYNGR1 TGM5 THEMIS2 TM4SF1 TMEM256 TMEM40 TMEM61 TPT1 TPT1P8 TRAPPC6A TSPAN1
TSTD1 TTC7B VMO1 ZG16B ZNF235

Set: ZNF326 downreg
